GO term: adenosine 5'-(hexahydrogen pentaphosphate) catabolic process
Species: Xenopus tropicalis
Database: Gene Ontology annotations
Description: The chemical reactions and pathways resulting in the breakdown of adenosine 5'-(hexahydrogen pentaphosphate).
Identifier: GO:1901911
Synonyms: adenosine 5'-(hexahydrogen pentaphosphate) breakdown; adenosine 5'-(hexahydrogen pentaphosphate) catabolism; adenosine 5'-(hexahydrogen pentaphosphate) degradation
Parent terms: is a purine ribonucleotide catabolic process
Aspect: biological process
Evidence codes: IBA biological aspect of ancestor

Genes annotated directly (1):
- nudt4 (nudix hydrolase 4): involved in, IBA
